Regulator: mmu-miR-877-5p
Species: Mus musculus
Database: RegNetwork

Targets (214):
Ylpm1, Dapp1, Brinp3, Kcnj10, Opcml, 4930579F01Rik, Tln2, Rpp25l, Fkbp5, Vstm2a, Mkrn1, Wnk2, Rnf43, Slc17a7, Elf1, Skil, Vash1, Ralgps1, Phip, Scml4, Zfp827, Txndc8, Cebpzos, Trappc3, Cdcp3,
Ppp6r1, Rnf112, Slc17a3, Pick1, Olr1, Atp6v1e2, Atn1, Hap1, Stmn4, Map2k4, Slc17a1, Med13l, Cct3, Doc2a, Sos1, Liph, Srf, Zfp579, Cep350, Foxp4, Bcl3, Bcat2, Six5, Eva1a, Sdf2,
Gstm5, Pdia3, Npas3, Slc25a35, 6820408C15Rik, Dctn2, Itgb4, Ahdc1, Tagln3, Caml, Fjx1, Tanc2, Dnmt3a, Hecw1, Dcn, Copz1, Dgkk, Fam120c, Slc35b1, Smarcc1, Efna3, Gnb2, Igf2bp2, Ccny, Fancl,
Syn2, Rab4b, Cox6b1, Troap, Bccip, Cst12, Ccser2, Rhebl1, Opalin, Abcc5, Ist1, Dtna, Tsc22d4, Cltc, Wdr19, Slco3a1, Mtfr1l, Pih1d1, En1, Hebp1, Khk, Trmt2b, Sucla2, Cap1, Map1lc3a,
Lcor, Zfp866, Otud7a, Sstr1, Ppfia1, Timm10b, Cyp46a1, Enpp1, Rbm25, Spg21, Gpx1, Hif3a, Phox2b, Cela3b, Arfgef2, Hipk1, Nol4, Micu1, Acrv1, Msi2, Tagap1, Igsf1, Mzb1, Serf2, Armcx2,
Slc41a3, Fzd5, Zc3h6, Sv2b, Raet1d, Krtap6-1, Bpifb2, B3gnt4, Osbpl9, Ar, Syncrip, Fxr2, Mtdh, Zc3h15, Ralgapa1, Mbtd1, Ttyh1, Gpx2, Msx2, Mypop, Gabrq, Pon3, Gpr137, BC025446, Csf3r,
Klf12, Ctsf, Arhgap19, Scgb2b2, Med6, Zbtb20, Klc4, Rad23a, Fkbp15, Mov10, Rev3l, Ccdc150, Map7d1, Hpse, Bloc1s2, Ggt7, Ppp2cb, Timeless, Mylk, Casc3, Hoxb8, Cbx4, Crebrf, Dusp14, Olfml1,
Defb12, Crct1, Prdm4, Rnf152, Ubn2, Taok1, Sgsm1, Pim1, Tmem117, Ing3, Cpt1b, Nrl, Parp16, Itsn1, Ypel2, Actl6a, Camk2d, Srpx2, Rragb, Rnf5, Cystm1, Rbfox2, Fbxo44, Setd2, Palld,
Atxn1l, Phf1, Bean1, BC017612, Slc25a36, Tbc1d10c, Aifm3, Tmem150a, Tcl1, Ncor1, Ldb3, Zbtb33, Luzp1, 2010106E10Rik
